Relations of Homo sapiens C1QTNF6 in MSigDB transcription factor motif sets, through Pathway Commons

C1QTNF6 has its expression controlled by ALX1; CBFA2T2; CBFA2T3; ELF2; ETS2; ETV7; FOXC1; FOXF2; FOXJ1; FOXQ1; LEF1; POU1F1; RUNX1; RUNX2; STAT5A; STAT6; TRAF4.